Organism: Macaca mulatta
Source: Gene Ontology annotations
Aspect: molecular function
Evidence codes: IEA electronic annotation

Genes annotated directly (2):
- F7H566: enables, IEA
- LACC1 (laccase domain containing 1): enables, IEA

GO term: guanosine phosphorylase activity
Catalysis of the reaction: guanosine + phosphate = alpha-D-ribose 1-phosphate + guanine.
Identifier: GO:0047975
Parent terms: is a purine-nucleoside phosphorylase activity
